bile duct adenocarcinoma
Mus musculus, Alliance of Genome Resources disease annotations

A bile duct carcinoma that derives from epithelial cells of glandular origin.

Identifier: DOID:4896
Parent terms: is a adenocarcinoma; is a bile duct carcinoma
Child terms with annotated genes: extrahepatic bile duct adenocarcinoma (4); cholangiocarcinoma (132)
Evidence codes: IEA electronic annotation

Associated genes (1):
- Slc7a5 (solute carrier family 7 (cationic amino acid transporter, y+ system), member 5): marker via orthology, IEA based on SLC7A5 (Hsa)

Further genes annotated to more specific terms (131):
Abcc2, Adrb2, Alb, Alox5, Anxa2, Anxa8, Apc, Apoa1, Arid1a, Asph, Atg101, Bap1, Becn1, Braf, Cdkn2a, Cdkn2b, Cycs, Epo, Epor, Ezh2, Fas, Fasl, Fgf2, Foxp3, Fscn1,
Fut1, Fut2, Fut2b, Gata6, Gnas, Gstm1, Gstm2, Gstm3, Gstm6, Gstp1, Gstp2, Gstp3, Hdac6, Hgf, Hsp90aa1, Hsp90ab1, Idh1, Idh2, Il1r2, Il4ra, Il6, Ins1, Ins2, Kit, Kmt2c,
Kras, Krt7, Lcn2, Lrp1b, Mdm2, Met, Mgmt, Mir152, Mir155, Mir192, Mir200b, Mir221, Mir494, Mki67, Mmp2, Mmp9, Mthfr, Muc1, Muc16, Muc2, Muc3a, Muc4, Muc5ac, Muc5b, Muc6,
Nat1, Nat2, Nat3, Ncam1, Nos2, Notch1, Nr1h4, Ogg1, Osbp2, Osbpl7, Panx2, Pawr, Pbrm1, Pir, Ppia, Ppp3ca, Prex2, Prrg4, Prss1, Prss1l, Prss2, Prss3, Prss3l, Prss56, Pten,
Ptgs2, Rac1, Rassf8, Reg1, Reg2, Rnf39, Rnf43, Runx1, Runx3, Slc4a4, Slc60a1, Smad4, Socs3, Sox17, Sox2, Tep1, Tgfb1, Tgfbr2, Thbs1, Tnc, Tnfaip3, Try10, Try4, Try5, Ttr,
Ugt1a7c, Ugt1a8, Ugt1a9, Wdhd1, Wnt9a, Xpo1
